Organism: Homo sapiens
Source: Harmonizome dataset COMPARTMENTS Curated Protein Localization Evidence Scores
Set type: cellular component
Association: protein-cellular component associations by integrating evidence from manual literature curation
Measurement: association by literature curation

Genes (23):
- PSMD11 (proteasome 26S subunit, non-ATPase 11)
- PSMD9 (proteasome 26S subunit, non-ATPase 9)
- PSMD14 (proteasome 26S subunit, non-ATPase 14)
- PSMD2 (proteasome 26S subunit ubiquitin receptor, non-ATPase 2)
- PSMC1 (proteasome 26S subunit, ATPase 1)
- PSMC2 (proteasome 26S subunit, ATPase 2)
- PSMC3 (proteasome 26S subunit, ATPase 3)
- PSMC4 (proteasome 26S subunit, ATPase 4)
- PSMC5 (proteasome 26S subunit, ATPase 5)
- PSMC6 (proteasome 26S subunit, ATPase 6)
- PSMD3 (proteasome 26S subunit, non-ATPase 3)
- PSMD1 (proteasome 26S subunit, non-ATPase 1)
- PSMD10 (proteasome 26S subunit, non-ATPase 10)
- PSMD13 (proteasome 26S subunit, non-ATPase 13)
- PSMD12 (proteasome 26S subunit, non-ATPase 12)
- PSMD8 (proteasome 26S subunit, non-ATPase 8)
- PSMD5 (proteasome 26S subunit, non-ATPase 5)
- PSMD4 (proteasome 26S subunit ubiquitin receptor, non-ATPase 4)
- PSMD7 (proteasome 26S subunit, non-ATPase 7)
- PSMD6 (proteasome 26S subunit, non-ATPase 6)
- PSME2 (proteasome activator subunit 2)
- PSME3 (proteasome activator subunit 3)
- PSME1 (proteasome activator subunit 1)

Gene set: proteasome accessory complex
A protein complex, that caps one or both ends of the proteasome core complex and regulates entry into, or exit from, the proteasome core complex. (Gene Ontology, GO_0022624)
